# SOX7 (SRY-box transcription factor 7)

Organism: Homo sapiens
Source: ChIP-Atlas target genes
Method: ChIP-seq peaks within 1 kb of the transcription start site, averaged over public experiments; at most 1,000 genes are listed

Genes ranked by mean peak score (27):
PPP1R3F, ANKHD1-EIF4EBP3, ANKHD1, SLC22A23, ROGDI, CNOT3, BCL6B, RMI1, HNRNPK, HNRNPL, PPP1R16B, CIC, HDGFL2, HBP1, DNM2, SRGAP2B, RUMY4, RUMY3, RAB5B, STIP1, VMAC, NDUFA11, TBC1D10B, MYL11, CNOT1,
FBXL19, NCLN
